GPR21 IDG GPCR ARCHS4 coexpression
Homo sapiens, Enrichr library ARCHS4 IDG Coexp

Set type: genes whose expression correlates most with the named gene across public RNA-seq samples
Resource: http://amp.pharm.mssm.edu/archs4

Genes (299):
ACVR2A, KLHL9, ANKRD36B, C12orf76, CXADR, LRP2BP, C2orf81, DPY19L2P1, PTTG1P1, ZNF599, HSFY3P, RP3-393P12.1, ANKRD36, RP11-1277A3.2, RP11-17M15.2, PCDHB17P, XKR4, GSTM5, ACTL6B, PKIA, TNRC18P2, SCHIP1, RP11-1017G21.3, MARCHF6, PSTK,
RP11-402P6.13, RP4-791K14.2, THUMPD2, RSF1, SYTL4, NLRP11, CNTN3, PRC1, MAPK10, CD200, MAP2, HMGB3P9, TULP4, GET1, NBEA, RP11-460E7.8, AC004893.10, PCDHB13, RNF152, DYNLT2B, LRRC49, MC4R, TRDMT1, GPR12, PRKACB,
IL1RAP, GTF2IP11, C18orf32, KRABD2, LRP12, LY6G6E, C4orf33, RP11-553K23.2, OVGP1, FAM180B, NUDT3, DRD5P2, RP11-539G18.1, TENM1, SH3GL2, RRN3P1, SPDYE9, PHB1P18, CTC-281F24.3, EIF4BP3, GNG2, SPATA2P1, DYTN, DNER, PGBDF,
PPP1R1C, MAP3K13, NPFFR1, RP11-546B8.3, CCDC90B, ODF2L, EPS15P1, PRORY, CTD-2554C21.2, NPHP3-ACAD11, SGCZ, NFIA, FBXL2, CHRM5, TIA1, ZNF345, DPYSL2, KCTD4, CA10, CEP170, SLC16A14, FAM197Y9, AL365202.1, RP11-546B8.6, NDUFB9P1,
RP11-412B14.2, TFAP4, NREP, TAC4, MCMDC2, GRM7, LINC02898, PCDH11X, SMU1, ANKRD36C, GDAP1L1, RP11-160A9.3, PTBP2, RP11-56M3.1, GRIK2, ACTR10, RP1-309K20.6, RP4-603I14.3, BZW2, AC073065.3, XXBAC-BPG554J19.2, DPY19L2P4, AC007906.1, SSBP2, RP11-307A17.2,
ZNF883, RP11-646I6.3, FAM117B, RP11-1016B18.1, ZNF833P, GSTA4, RP11-420K14.1, ATP6AP1L, KCNJ5, ZC2HC1A, PAPOLG, ACTL11P, XPR1, ANKLE1, BICD1, CDH8, MORF4L1, L2HGDH, RUNDC3B, NOVA1, TMEM106B, SIAH3, RTN1, FER1L5, CDH7,
TXNDC15, ZFP1, NEGR1, TMEM35A, CTNNA2, RP11-404K5.1, SMIM18, TMEFF2, TYW5, MYADML, DPYSL5, IZUMO1, BMS1P17, ZNF527, DOK6, REDIC1, RPS6KL1, DCAKD, UBE2Q2P2, SETP11, RP3-425C14.6, CFAP299, MVB12B, MPPED2, MLLT11,
SPAM1, NELL1, SPDYE8, AMN1, RP11-1099M24.7, TSNAXIP1, KASH5, AASDHPPT, ZNF81, DPY19L2, LIN7C, ZNF221, NAP1L3, PBX3, ZNF397, RP11-15B17.2, NYAP2, ZPBP2, RP5-1000K24.2, DAAM1, CCDC82, IQUB, SERINC1, C2orf80, THAP2,
UBE2FP1, AL138479.3, OPHN1, NFIB, PCNPP5, ANKRD46, FSTL5, HSDL1, ZNF665, KMT2E, CCSER2, CCDC179, PCDHA4, RP11-12A20.7, DNAJB5, RP11-749H20.3, NPAP1, CDH18, CDK5RAP1, AP000641.1, FITM2, RP11-266K4.1, GABRB2, RP11-153M7.3, NR2E1,
CRMP1, RP11-9L18.2, TRAV39, RP11-452G18.1, WSB1, C22orf39, SHISAL2A, TRIM51, PODNL1, OR7A19P, CCDC171, ADRB3, TUBB3, RD3, RAB2B, THAP6, KIFAP3, FBXL20, ATAT1, RP1-130L23.1, GRM2, MBIP, FNBP1L, XXBAC-BPG541D20.6, AC005189.6,
XXBAC-BCX360G3.2, MOGAT3, TFCP2, THAP12P9, ANKRD42, PPM1E, BEST1, TERF2IP, CTD-2553L13.7, TCAF1P1, TCP11X2, CCDC148, FGF12, NMRK1, AMD1P3, RP11-453N18.1, NALCN, HLA-L, RUFY2, RP11-62J1.3, KLHL1, LRRC74B, RP11-368M16.6, CNEP1R1, LDHAL6CP,
ASLP1, ZNF70, ZKSCAN3, KIDINS220, SCN3B, REEP1, STMN1, RP11-586D19.1, AC005086.3, TMEM17, SDHCP3, RP11-255H23.2, TUBA1A, GDAP1, FAM13C, ERV3-1, CCNL2P1, LHFPL5, HMGB3P4, ENC1, SARAF, TTC3, EBAG9P1, VN1R42P
